microRNA set: positive regulation of granulosa cell apoptotic process (GO:1904710)
Species: Rattus norvegicus
Database: miEAA, GO Annotations indirect mature

microRNAs (6):
- rno-miR-138-5p
- rno-miR-140-5p
- rno-miR-200a-3p
- rno-miR-34a-5p
- rno-miR-93-5p
- rno-miR-9a-5p
